Organism: Homo sapiens
Source: GenCC gene-disease validity submissions

Genes (1):
- TBL1X (transducin beta like 1 X-linked): strong (x-linked, Ambry Genetics); limited (unknown, Labcorp Genetics (formerly Invitae)) PMID:27603907 PMID:30591955; strong (x-linked, PanelApp Australia) PMID:27603907

Disease: hypothyroidism, congenital, nongoitrous, 8
Identifier: MONDO:0026731
